Organism: Danio rerio
Source: Alliance of Genome Resources curated wild-type expression
Aspect: zebrafish anatomy

Genes expressed here (64):
- adcyap1a (adenylate cyclase activating polypeptide 1a): (Adult, RNA in situ) PMID:29576475; (Larval:Days 7-13, RNA in situ) PMID:29576475
- adrb2a (adrenoceptor beta 2, surface a): (Adult, RNA in situ) PMID:29576475; (Larval:Days 7-13, RNA in situ) PMID:29576475
- ano2b (anoctamin 2b): (Larval:Protruding-mouth, RNA in situ) PMID:28619821; (Pharyngula:High-pec, RNA in situ) PMID:28619821; 2 more
- anos1a (anosmin 1a): (Adult, RNA in situ) PMID:22472058
- anos1b (anosmin 1b): (Adult, RNA in situ) PMID:22472058
- bpifcl (BPI fold containing family C, like): (Juvenile:Days 45-89, RNA in situ) PMID:28801581; (Adult, RNA in situ) PMID:28801581
- cadps2 (calcium dependent secretion activator 2): (Larval:Day 4, RNA in situ) PMID:25201686
- cavin4b (caveolae associated protein 4b): (Larval:Days 7-13, RNA in situ) PMID:29576475
- cbln2b (cerebellin 2 precursor b): (Larval:Days 7-13, RNA in situ) PMID:29576475
- chatb (choline O-acetyltransferase b): (Larval:Day 4, RNA in situ) PMID:24327734; (Adult, RNA in situ) PMID:24327734
- cntn2 (contactin 2): (Larval:Protruding-mouth, RNA in situ) PMID:25201686
- cxcr4b (C-X-C motif chemokine receptor 4b): (Pharyngula:Prim-25, RNA in situ) PMID:25212830; (Pharyngula:Prim-25, RNA in situ) PMID:28619821; 4 more
- daam1a (dishevelled associated activator of morphogenesis 1a): (Hatching:Pec-fin, RNA in situ) PMID:24046318; (Larval:Day 4, immunohistochemistry) PMID:24046318; 7 more
- dbx1b (developing brain homeobox 1b): (Larval:Protruding-mouth, RNA in situ) PMID:25212830; (Larval:Protruding-mouth, RNA in situ) PMID:28619821; 6 more
- dre-mir-153a (microRNA 153a): (Adult, RNA in situ) PMID:17711588
- elavl3 (ELAV like RNA binding protein 3): (Pharyngula:Prim-25, immunohistochemistry) PMID:25212830; (Hatching:Long-pec, immunohistochemistry) PMID:25212830
- fosab (Fos proto-oncogene, AP-1 transcription factor subunit b): (Adult, RNA in situ) PMID:23734103; (Adult, RNA in situ) PMID:34878403
- foxa1 (forkhead box A1): (Larval:Days 7-13, RNA in situ) PMID:29576475
- gng8 (G protein subunit gamma 8): (Larval:Day 4, RNA in situ) PMID:24753112
- htr1d (5-hydroxytryptamine receptor 1D): (Adult, RNA in situ) PMID:18839395
- igf2a (insulin like growth factor 2a): (Larval:Days 7-13, RNA in situ) PMID:29576475
- kctd12.1 (potassium channel tetramerization domain containing 12, tandem duplicate 1): (Larval:Protruding-mouth, immunohistochemistry) PMID:21945073; (Larval:Day 4, immunohistochemistry) PMID:21734278; 7 more
- kctd12.2 (potassium channel tetramerization domain containing 12, tandem duplicate 2): (Larval:Day 4, immunohistochemistry) PMID:21945073; (Larval:Protruding-mouth, immunohistochemistry) PMID:21945073; 2 more
- kctd8 (potassium channel tetramerization domain containing 8): (Larval:Day 4, RNA in situ) PMID:24753112
- kiss1ra (KISS1 receptor a): (Adult, immunohistochemistry) PMID:31471710
- lratd2a (LRAT domain containing 2a): (Larval:Day 4, RNA in situ) PMID:23734103; (Adult, RNA in situ) PMID:23734103; 2 more
- lrrtm1 (leucine rich repeat transmembrane neuronal 1): (Larval:Days 7-13, RNA in situ) PMID:29576475
- mir34a (microRNA 34a): (Adult, RNA in situ) PMID:17711588
- mir92b (microRNA 92b): (Adult, RNA in situ) PMID:17711588
- mt2 (metallothionein 2): (Adult, RNA in situ) PMID:26571427
- mtbl (metallothionein-B-like): (Adult, RNA in situ) PMID:26571427
- nrp1a (neuropilin 1a): (Larval:Day 4, RNA in situ) PMID:21945073; (Hatching:Long-pec, RNA in situ) PMID:26116173
- opn4xa (opsin 4xa): (Larval:Day 4, RNA in situ) PMID:21966429
- opn6a (opsin 6, group member a): (Adult, RNA in situ) PMID:26450929
- opn7b (opsin 7, group member b): (Adult, RNA in situ) PMID:26450929
- opn7d (opsin 7, group member d): (Adult, RNA in situ) PMID:26450929
- opn8b (opsin 8, group member b): (Adult, RNA in situ) PMID:26450929
- opn8c (opsin 8, group member c): (Adult, RNA in situ) PMID:26450929
- opn9 (opsin 9): (Adult, RNA in situ) PMID:26450929
- pcdh7b (protocadherin 7b): (Larval:Days 7-13, RNA in situ) PMID:29576475
- pcp4a (Purkinje cell protein 4a): (Larval:Day 5, RNA in situ) PMID:16506201; (Larval:Days 14-20, RNA in situ) PMID:16506201
- pnoca (prepronociceptin a): (Adult, RNA in situ) PMID:29576475; (Larval:Days 7-13, RNA in situ) PMID:29576475
- pou3f1 (POU class 3 homeobox 1): (Larval:Days 7-13, RNA in situ) PMID:29576475
- ppp1r1c (protein phosphatase 1, regulatory (inhibitor) subunit 1C): (Larval:Days 7-13, RNA in situ) PMID:29576475
- prr12b (proline rich 12b): (Adult, RNA in situ) PMID:38674426
- pyya (peptide YYa): (Adult, RNA in situ) PMID:29576475
- septin3 (septin 3): (Adult, RNA in situ) PMID:28261064
- septin5a (septin 5a): (Adult, RNA in situ) PMID:28261064
- septin5b (septin 5b): (Adult, RNA in situ) PMID:28261064
- septin8a (septin 8a): (Adult, RNA in situ) PMID:28414113
- septin8b (septin 8b): (Adult, RNA in situ) PMID:28414113
- slc18a3b (solute carrier family 18 member 3b): (Hatching:Long-pec, RNA in situ) PMID:26116173; (Larval:Day 4, RNA in situ) PMID:24327734; 3 more
- slc32a1 (solute carrier family 32 member 1): (Larval:Days 7-13, RNA in situ) PMID:29576475
- slc5a7a (solute carrier family 5 member 7a): (Larval:Day 4, RNA in situ) PMID:24327734; (Adult, RNA in situ) PMID:24327734
- spon1b (spondin 1b): (Hatching:Long-pec, RNA in situ) PMID:26116173
- spx (spexin hormone): (Adult, RNA in situ) PMID:31474838; (Adult, RNA in situ) PMID:30903017
- sst1.1 (somatostatin 1, tandem duplicate 1): (Larval:Day 4, RNA in situ) PMID:24753112; (Adult, RNA in situ) PMID:24753112
- tac1 (tachykinin precursor 1): (Adult, RNA in situ) PMID:24753112
- tac3a (tachykinin precursor 3a): (Larval:Days 7-13, RNA in situ) PMID:29576475
- tacr3l (tachykinin receptor 3-like): (Larval:Days 7-13, RNA in situ) PMID:29576475; (Adult, RNA in situ) PMID:29576475
- tafa2: (Adult, RNA in situ) PMID:29339520
- ulk2 (unc-51 like autophagy activating kinase 2): (Larval:Day 4, RNA in situ) PMID:21734278
- wls (Wnt ligand secretion mediator): (Hatching:Long-pec, RNA in situ) PMID:26116173
- wnt7aa (wingless-type MMTV integration site family, member 7Aa): (Larval:Days 7-13, RNA in situ) PMID:29576475; (Adult, RNA in situ) PMID:29576475

Structure: dorsal habenular nucleus
Habenular nucleus where the efferent projections innervate the interpeduncular nucleus.  The dorsal habenula is structurally homologous to the mammalian medial habenula.
Identifier: ZFA:0000197
Synonyms: dorsal habenular nuclei; dorsal nuclei
Parent terms: is a brain nucleus; part of habenula
